# melatonin biosynthetic process

Organism: Macaca mulatta
Source: Gene Ontology annotations
Aspect: biological process
Evidence codes: IBA biological aspect of ancestor; IEA electronic annotation; ISS sequence or structural similarity

The chemical reactions and pathways resulting in the formation of melatonin (N-acetyl-5-methoxytryptamine).

Genes annotated directly (2):
- AANAT (aralkylamine N-acetyltransferase): involved in, IEA; ISS
- ASMT (acetylserotonin O-methyltransferase): involved in, IBA; IEA; ISS

Identifier: GO:0030187
Synonyms: melatonin anabolism; melatonin biosynthesis; melatonin formation; melatonin synthesis
Parent terms: is a melatonin metabolic process; is a indole-containing compound biosynthetic process; is a hormone biosynthetic process
